# Niemann-Pick disease

Organism: Homo sapiens
Source: Human Protein Atlas

Genes (3):
- NPC2 (NPC intracellular cholesterol transporter 2)
- NPC1 (NPC intracellular cholesterol transporter 1)
- SMPD1 (sphingomyelin phosphodiesterase 1)
